Organism: Saccharomyces cerevisiae S288C
Source: Alliance of Genome Resources disease annotations
Evidence codes: ISS sequence or structural similarity

Associated genes (1):
- DED81 (asparagine--tRNA ligase DED81): implicated, ISS based on NARS1 (Hsa) PMID:38769024

Further genes annotated to more specific terms (4):
- GRS1 (glycine--tRNA ligase)
- GRS2 (putative glycine--tRNA ligase)
- WRS1 (tryptophan--tRNA ligase WRS1)
- YVC1 (Yvc1p)

Disease: autosomal dominant distal hereditary motor neuronopathy
A spinal muscular atrophy that is characterized by progressive distal motor weakness and muscular atrophy of the peripheral nervous system without sensory impairment, that is caused by anterior horn cell degeneration, and that has material basis in autosomal dominant inheritance.
Identifier: DOID:0111198
Synonyms: autosomal dominant dHMN; autosomal dominant distal hereditary motor neuropathy; autosomal dominant distal spinal muscular atrophy
Parent terms: is a autosomal dominant disease; is a spinal muscular atrophy
Child terms with annotated genes: autosomal dominant distal hereditary motor neuronopathy 5 (2); autosomal dominant distal hereditary motor neuronopathy 9 (1); autosomal dominant distal hereditary motor neuronopathy 8 (1)
